GO Biological Process Annotations 2025
Organism: Homo sapiens
Source: Harmonizome
curated annotations of genes with biological processes

SLC5A8 (propanoate transmembrane transport)
EIF3C, EIF3D, EIF3E, EIF4G1 (positive regulation of mRNA binding; Any process that activates or increases the frequency, rate or extent of mRNA binding. (Gene Ontology, GO_1902416))
RB1, RNF4, SENP6, TRAPPC12 (regulation of centromere complex assembly; Any process that modulates the rate, frequency, or extent of centromere complex assembly, the aggregation, arrangement and bonding together of proteins and centromeric DNA molecules to form a centromeric protein-DNA complex. (Gene Ontology, GO_0090230))
ADH5, ADH7, CYP4F2, CYP4F3, CYP4V2 (fatty acid omega-oxidation; A fatty acid oxidation process in which the methyl group at the end of the fatty acid molecule (the omega carbon) is first oxidized to a hydroxyl group, then to an oxo group, and finally to a carboxyl group. The long chain dicarboxylates derived from omega-oxidation then enter the beta-oxidation pathway for further degradation. (Gene Ontology, GO_0010430))
SLC36A4, SLC7A5 (L-tryptophan transmembrane transport)
SLC25A4, SLC25A41, SLC25A5 (mitochondrial ADP transmembrane transport)
CEACAM1, CSF3, HAX1, HCLS1, JAGN1 (granulocyte colony-stimulating factor signaling pathway; A series of molecular signals initiated by the binding of the cytokine granulocyte colony-stimulating factor (G-CSF) to a receptor on the surface of a cell, and ending with regulation of a downstream cellular process, e.g. transcription. G-CSF binds to the receptor (CSF3R). (Gene Ontology, GO_0038158))
DLG1, MAPT, NLGN2, WNT5A (regulation of protein localization to synapse; Any process that modulates the frequency, rate or extent of protein localization to synapse. (Gene Ontology, GO_1902473))
TNFRSF1B (glial cell-neuron signaling)
AHSA1, BAG6, GET4, USP13 (maintenance of unfolded protein)
SLC35H1, SLC35D3 (UDP-glucose transmembrane transport)
UGDH (UDP-glucuronate biosynthetic process; The chemical reactions and pathways resulting in the formation of UDP-glucuronate, a substance composed of glucuronic acid in glycosidic linkage with uridine diphosphate. (Gene Ontology, GO_0006065))
APOA4 (protein-lipid complex organization)
P2RY6 (response to pyrimidine ribonucleotide)
BSN, PCLO (presynaptic active zone assembly)
FAM168A, PARP1, RPS3 (regulation of base-excision repair)
SLC61A1 (molybdate ion transport; The directed movement of molybdate (MoO4 2-) ions into, out of or within a cell, or between cells, by means of some agent such as a transporter or pore. Molybdate is the bivalent anion derived from molybdic acid. (Gene Ontology, GO_0015689))
MPC1, MPC1L, MPC2, SLC16A3, SLC16A7 (pyruvate transmembrane transport; The directed movement of pyruvate across a membrane. (Gene Ontology, GO_1901475))
JAM3, KIF14, PTGER4 (negative regulation of integrin activation; Any process that stops, prevents, or reduces the frequency, rate, or extent of integrin activation. (Gene Ontology, GO_0033624))
CLU, MYRF, PTEN (central nervous system myelin maintenance; The process in which the structure and material content of mature central nervous system myelin is kept in a functional state. (Gene Ontology, GO_0032286))
TK1 (DNA synthesis involved in DNA replication)
BTN3A1, CADM1, CRTAM (activated T cell proliferation; The expansion of a T cell population following activation by an antigenic stimulus. (Gene Ontology, GO_0050798))
PLN, SLN (negative regulation of calcium ion binding; Any process that stops, prevents or reduces the frequency, rate or extent of calcium ion binding. (Gene Ontology, GO_1901877))
ATP7A, ATP7B (copper ion export; The directed movement of copper ions out of a cell or organelle. (Gene Ontology, GO_0060003))
SLC28A1, SLC28A2, SLC28A3, SLC29A1, SLC29A2, SLC29A3 (uridine transmembrane transport)
DGKQ, EGR1, FFAR3, HIF1A, MIA3, STC2 (regulation of hormone biosynthetic process; Any process that modulates the frequency, rate or extent of the chemical reactions and pathways resulting in the formation of hormones. (Gene Ontology, GO_0046885))
SIRT4 (regulation of pyruvate dehydrogenase activity)
MAPRE1, SACK1D (protein localization to mitotic spindle)
ENTPD5, GALT, UGP2 (UDP-alpha-D-glucose metabolic process)
ALOX12, OXCT1, OXCT2, PTGR1, SOAT1 (fatty acid derivative metabolic process; The chemical reactions and pathways involving fatty acid derivative. (Gene Ontology, GO_1901568))
